Organism: Homo sapiens
Source: miEAA, NPInter mature

microRNAs (214):
hsa-miR-3074-3p hsa-miR-1827 hsa-miR-520e-3p hsa-miR-128-3p hsa-miR-200a-3p hsa-miR-507 hsa-miR-3126-3p hsa-miR-374a-3p hsa-miR-301b-3p hsa-miR-148a-3p hsa-miR-302c-3p hsa-miR-495-3p hsa-miR-589-3p hsa-miR-4429 hsa-miR-875-3p hsa-miR-382-5p hsa-miR-324-3p hsa-miR-411-3p hsa-miR-3153 hsa-miR-491-3p hsa-miR-3173-3p hsa-miR-1224-3p hsa-miR-323a-3p hsa-miR-548a-3p hsa-miR-1283
hsa-miR-548t-5p hsa-miR-570-3p hsa-miR-876-3p hsa-miR-454-3p hsa-miR-1292-5p hsa-miR-4308 hsa-miR-365b-3p hsa-miR-668-3p hsa-miR-20b-3p hsa-miR-152-3p hsa-miR-187-3p hsa-miR-3166 hsa-miR-30a-3p hsa-miR-1244 hsa-miR-4252 hsa-miR-17-3p hsa-miR-374b-3p hsa-miR-557 hsa-miR-3146 hsa-miR-504-5p hsa-miR-107 hsa-miR-410-3p hsa-miR-302b-3p hsa-miR-302d-3p hsa-miR-1227-3p
hsa-miR-4282 hsa-miR-130b-3p hsa-miR-320a-3p hsa-miR-1912-3p hsa-miR-30e-3p hsa-miR-16-1-3p hsa-miR-216a-3p hsa-miR-224-3p hsa-miR-30d-3p hsa-miR-891b hsa-miR-616-3p hsa-miR-621 hsa-miR-3143 hsa-miR-3169 hsa-miR-217-5p hsa-miR-365a-3p hsa-miR-548p hsa-miR-124-3p hsa-miR-7-2-3p hsa-miR-655-3p hsa-miR-29a-3p hsa-miR-205-3p hsa-miR-144-3p hsa-miR-520a-5p hsa-miR-4307
hsa-miR-548v hsa-miR-146a-3p hsa-miR-103a-2-5p hsa-miR-522-3p hsa-miR-127-3p hsa-miR-126-3p hsa-miR-150-3p hsa-miR-3120-3p hsa-miR-511-5p hsa-miR-1261 hsa-miR-320d hsa-miR-3121-3p hsa-miR-520c-3p hsa-miR-148b-3p hsa-miR-200c-3p hsa-miR-1301-3p hsa-miR-302a-3p hsa-miR-188-3p hsa-miR-509-3-5p hsa-miR-93-3p hsa-miR-664a-3p hsa-miR-329-3p hsa-miR-28-3p hsa-miR-584-5p hsa-miR-6893-3p
hsa-miR-802 hsa-miR-494-3p hsa-miR-1257 hsa-miR-3185 hsa-miR-342-3p hsa-miR-106a-3p hsa-miR-432-3p hsa-miR-3148 hsa-miR-520d-5p hsa-miR-3681-3p hsa-miR-9-3p hsa-miR-483-3p hsa-miR-195-3p hsa-miR-596 hsa-miR-320e hsa-miR-140-3p hsa-miR-505-3p hsa-miR-575 hsa-miR-379-3p hsa-miR-3128 hsa-miR-136-3p hsa-miR-548c-3p hsa-miR-513c-5p hsa-miR-381-3p hsa-miR-4280
hsa-miR-4676-3p hsa-miR-3190-5p hsa-miR-630 hsa-miR-488-3p hsa-miR-372-3p hsa-miR-186-3p hsa-miR-26a-1-3p hsa-miR-373-3p hsa-miR-362-5p hsa-miR-431-3p hsa-miR-1909-3p hsa-miR-302e hsa-miR-132-3p hsa-miR-1306-3p hsa-miR-603 hsa-miR-153-3p hsa-miR-29c-3p hsa-miR-1203 hsa-miR-138-2-3p hsa-miR-340-5p hsa-miR-301a-3p hsa-miR-21-3p hsa-miR-3156-5p hsa-miR-320b hsa-miR-532-3p
hsa-miR-1179 hsa-miR-625-3p hsa-miR-1264 hsa-miR-212-5p hsa-miR-548u hsa-miR-4257 hsa-miR-130a-3p hsa-miR-889-3p hsa-miR-300 hsa-miR-646 hsa-miR-452-3p hsa-miR-27a-3p hsa-miR-15a-3p hsa-miR-874-3p hsa-miR-3158-3p hsa-miR-665 hsa-miR-7-1-3p hsa-miR-370-3p hsa-miR-509-3p hsa-miR-3133 hsa-miR-122-3p hsa-miR-656-3p hsa-miR-520b-3p hsa-miR-92a-1-5p hsa-miR-4325
hsa-miR-569 hsa-miR-548e-3p hsa-miR-650 hsa-miR-4314 hsa-miR-141-3p hsa-miR-548f-3p hsa-miR-1282 hsa-miR-33a-3p hsa-miR-1299 hsa-miR-2053 hsa-miR-1184 hsa-miR-548d-3p hsa-miR-892c-3p hsa-miR-3666 hsa-miR-3168 hsa-miR-106b-3p hsa-miR-615-3p hsa-miR-4295 hsa-miR-26a-2-3p hsa-miR-1324 hsa-miR-1185-5p hsa-miR-548m hsa-miR-425-3p hsa-miR-374c-5p hsa-miR-548x-3p
hsa-miR-512-3p hsa-miR-877-3p hsa-miR-548n hsa-miR-4301 hsa-miR-320c hsa-miR-185-3p hsa-miR-1288-3p hsa-miR-514b-3p hsa-miR-4266 hsa-miR-4279 hsa-miR-4318 hsa-miR-369-3p hsa-miR-574-3p hsa-miR-29b-2-5p

microRNA set: CANX
